Set: PMC3823093 F4
Species: Homo sapiens
Database: Enrichr library PFOCR Pathways 2023
Study: PMC3823093
Set type: genes read from a pathway figure of a published paper
Resource: https://pfocr.wikipathways.org/

Genes (22):
- MYH3 (myosin heavy chain 3)
- UQCR10 (ubiquinol-cytochrome c reductase, complex III subunit X)
- KRT9 (keratin 9)
- SRP19 (signal recognition particle 19)
- MYH8 (myosin heavy chain 8)
- LGALS1 (galectin 1)
- COX15 (cytochrome c oxidase assembly factor COX15)
- TNNI3 (troponin I3, cardiac type)
- ERBB2 (erb-b2 receptor tyrosine kinase 2)
- SUSD2 (sushi domain containing 2)
- MYC (MYC proto-oncogene, bHLH transcription factor)
- MYL10 (myosin light chain 10)
- MYH13 (myosin heavy chain 13)
- NDUFS3 (NADH:ubiquinone oxidoreductase core subunit S3)
- ADAMTS9 (ADAM metallopeptidase with thrombospondin type 1 motif 9)
- SCPEP1 (serine carboxypeptidase 1)
- OXCT1 (3-oxoacid CoA-transferase 1)
- MYL2 (myosin light chain 2)
- DLD (dihydrolipoamide dehydrogenase)
- PROX2 (prospero homeobox 2)
- MFHAS1 (multifunctional ROCO family signaling regulator 1)
- ZNF71 (zinc finger protein 71)
